# mesoderm morphogenesis (GO:0048332)

Organism: Drosophila melanogaster
Source: FlyEnrichr library GO Biological Process GeneRIF Predicted zscore
Set type: genes predicted for the term from their co-expression with genes already linked to it

Genes (14):
- BubR1 (Bub1-related kinase)
- Ced-12 (Ced-12)
- CycY (Cyclin Y)
- Dref (DNA replication-related element factor)
- FLASH (FLICE-associated huge protein)
- Gen (XPG-like endonuclease)
- HDAC1 (Histone deacetylase 1)
- lolal (lola like)
- mof (males absent on the first)
- pbl (pebble)
- Prp19 (Pre-RNA processing factor 19)
- Su(var)3-9 (Suppressor of variegation 3-9)
- tgo (tango)
- ZIPIC (Zinc-finger protein interacting with CP190)
